Set: git2
Species: Homo sapiens
Database: Harmonizome dataset GeneRIF Biological Term Annotations
Description: G protein-coupled receptor kinase interacting ArfGAP 2. This gene encodes a member of the GIT protein family, which interact with G protein-coupled receptor kinases and possess ADP-ribosylation factor (ARF) GTPase-activating protein (GAP) activity. GIT proteins traffic between cytoplasmic complexes, focal adhesions, and the cell periphery, and interact with Pak interacting exchange factor beta (PIX) to form large oligomeric complexes that transiently recruit other proteins. GIT proteins regulate cytoskeletal dynamics and participate in receptor internalization and membrane trafficking. This gene has been shown to repress lamellipodial extension and focal adhesion turnover, and is thought to regulate cell motility. This gene undergoes extensive alternative splicing to generate multiple isoforms, but the full-length nature of some of these variants has not been determined. The various isoforms have functional differences, with respect to ARF GAP activity and to G protein-coupled receptor kinase 2 binding. [provided by RefSeq, Sep 2008] (NCBI Entrez Gene Database, 9815)
Set type: biological term
Association: gene-biological term associations from literature-supported statements describing functions of genes
Measurement: association by literature curation

Genes (4):
CRK ZEB1 GIT2 RAC1
